# increased triglyceride level

Organism: Rattus norvegicus
Source: Rat Genome Database, Mammalian Phenotype annotations

greater concentration of naturally occurring esters of three fatty acids and glycerol; triglycerides are widespread in adipose tissue, commonly circulate in the blood in the form of lipoproteins, and are involved in the process of bidirectional transference of adipose fat and blood glucose with the liver

Genes whose perturbation gives this phenotype (1):
- Lepr (leptin receptor): PMID:30278832; PMID:28746409; PMID:10901178

Further genes annotated to more specific terms (11):
Nr4a1, Gck, Pparg, Glp1r, Lep, Cyp2j4, Atp7b, Mc4r, Gja8, Ldlr, Bscl2

Identifier: MP:0005317
Synonyms: elevated triglyceride level
Parent terms: is a abnormal triglyceride level; is a increased lipid level
Child terms with annotated genes: increased circulating triglyceride level (7); increased liver triglyceride level (7)
